# ZBTB11 (zinc finger and BTB domain containing 11)

Organism: Homo sapiens
Source: ChEA3 tissue library, endocrine glands
Content: genes co-expressed with the factor in samples of this tissue

Co-expressed genes (300):
SOCS4, MTND4P32, RP4-814D15.1, RALGAPA1P1, CHD1, RAB8B, NUP58, DYRK3, MTND5P26, CTD-2540L5.9, NUFIP2, RBL1, ZNF878, NCR3LG1, ZNF35, MAGEA2B, LAMP2, MAGEA2, ARHGAP5, SHOX2, ZNF887P, AMD1, HIF1A, ZNF441, MCM7,
CELF1, GPR3, RBM15, GPNMB, HMGB1P14, MAGEA3, RLF, MAGEA12, MAGEC2, NPAT, NEU1, LCORL, RCOR1, IFRD1, PTGS2, TAF9, ZNF680P1, YWHAG, AC004980.10, LIN54, HACD2, ZNF367, RP11-272L13.4, ZNF473, CTBP2P8,
WDR49, RRAGD, SLC19A2, ARL5B, KLHL11, TMEM38B, CFHR3, COX6A1P2, CSAG1, RBM24, MKLN1, ATAD2, FERMT2, ZNF695, RP11-1070B7.2, GNG12, NUP153, RPL21P121, RP11-30H9.1, RASAL2, CDK2, ADAM20, AC073091.2, RP11-393I2.2, SGPP1,
YES1, KPNA4, THAP12P3, PVR, USP36, RP11-18B3.2, HDGFL1, CBL, ELL, ULBP3, CTD-2561J22.2, RP11-235P11.1, POLR3D, AC002075.3, C9orf153, ODC1, PPP1R15A, HASPIN, ZNF433, ZNF844, PNP, C4orf46, MFAP3, FAM111B, SLC39A14,
GAPVD1, PPM1AP1, RAD17P2, SUCLA2P2, KRT18P54, E2F1, MTPN, FBXO33, DTL, CTDSPL2, SRPK2, TFRC, RP11-330M2.4, PAICSP1, PAQR3, PTAR1, PAGE2, EZH2, RBM27, XRCC3, OR2L1P, GEM, RP11-1070B7.3, RP11-225N10.3, PAGE5,
ZSCAN20, M6PR, ZNF654, RP11-959I15.1, B3GNT5, ZNF625-ZNF20, SDCBP, ZNF136, BAZ1B, TET1P1, KLHL15, MTATP6P19, OCLM, MARK2P8, RRN3, TRPC4, ADAM21, MAGEA1, CCNT1, RP11-767N6.2, WDR47, RELT, VMA21, MTCYBP32, AC009022.1,
ZNF317, ZFYVE1, ILRUN, HELLS, HES4, CBX5P1, RLIM, ZBTB34, CD70, MYH13, RPL7AP65, ZNF146, BAG4, ZNF670, FANCB, INSYN2A, KYAT1, REV3L, RPRD1B, CDC25A, GNL2, VCX3A, RP11-156P1.2, PEX13, CEND1,
AHR, SAR1A, RP11-753G20.2, SLC6A8, ONECUT2, RPL23AP30, FEM1C, SCML1, ADM, PDE12, PHB1P12, GCNT1P2, DUTP2, FRAT2, STRIP2, VCX3B, VGF, FOXD1, PDHA1P1, ETF1, KLHL26, OR2W6P, PSEN1, ZNF805, RP11-575G13.2,
VDAC1P12, NEMP1, DNTTIP2, NAMPTP1, SRFBP1, HEPACAM2, TLCD3A, CRYZP1, ZNF324, WNT16, HRK, PI4K2A, ADCY10, ZNF700, TRMT61A, BAZ1A, EAF1, BRAF, MAPK6P3, MYSM1, SEPTIN7P6, MOB1A, TIPARP, RNGTT, EIF5A2,
RP11-529H22.1, ARL13B, PPP1R12A, RP3-407E4.4, EPHA5, SENP1, USP37, SMURF1, GARRE1, RNF114, SEC61A2, SIRT1, CLDND1, XRCC2, PAXBP1, RP11-507K12.1, CTD-2114J12.1, AL022344.2, HBS1L, TOPORS, CYCS, TOR1B, TWSG1, ADAM17, ISL2,
MEX3B, GNA13, CDKN2AIP, RP11-392O18.2, ZNF627, NFIL3, UHRF2, AKAP9, MIPEPP1, CTD-2410N18.5, RP11-757C15.4, GCNT7, CSAG4, PWWP2A, EIF4A2P2, MEX3D, GAS2L3, RP3-406C18.2, ZNF44, PLEKHF2, ZNF443, PUM1, TMPRSS15, ZNF292, ALKBH1,
GLA, ZSCAN22, AGFG1, DDX20, AC004980.7, RP11-406H23.5, MTCO2P19, ANKRD17, PTBP3, RHOQP1, SLC7A5P2, HNRNPA1P68, RBBP5, FTH1P15, LIN7C, ZNF281, MMP16, CTB-152G17.5, CXADR, CDC42, FUBP1, MXD1, DDX6, PPP2R2A, ARRDC3
